Gene set: PMC1483835-1471-2377-6-18-S5.xls-表2-1 Up-Unnamed 2
Species: Homo sapiens
Database: Enrichr library Rummagene signatures
Study: PMC1483835
Set type: gene sets mined from supplementary tables of open-access papers
Resource: https://rummagene.com/

Labelled up (87):
CCL8, POLE2, ATP10A, CCR5, TNFAIP6, CYP21A2, HLA-DRA, IRF7, IL1R2, ISG15, MX2, CYP2J2, SULT1C2, ISG20, CXCR2, IL15RA, PYHIN1, ADCY1, PPP1R15A, IFIT1B, CCNA1, TAP1, CASP5, CASP4, HSPB1,
TERF1, SP100, IFITM3, PALM2AKAP2, E2F2, PDGFRL, MNDA, ATF5, GSTM2, LMNB1, CSF1, IL6, IFI27, CASP7, FAS, CXCL10, IL1RN, IFITM1, TLR3, IFI27L1, TANK, HSPA1A, CDK5R2, CXCL11, CASP1,
RIPK2, ATF3, MYD88, HSPA1B, LYN, CDKN1C, IL10, NR1H3, KITLG, SLC1A4, SOD2, CCL19, IFI27L2, CASP3, JAK2, IFIT3, TNF, IFIT1, IFITM2, CDKN1A, IRF1, STAT2, CD40, BAG1, CYP21A1P,
TNFSF10, CCL2, FCER1G, IRF2, TRADD, IRF9, STAT1, TRAF2, MX1, IL3RA, RIPK1, CD80
